decreased pre-b cell number
Mus musculus (genes given as human orthologs), Harmonizome dataset MPO Gene-Phenotype Associations

reduced number of the cells in the B lymphocyte lineage that have undergone VDJ rearrangement of the immunoglobulin heavy chain and are in the process of V-J rearrangement of the light chain: these cells express mu heavy chain on the cell surface (Mammalian Phenotype Ontology, MP_0008209)

Link: http://www.informatics.jax.org/searches/Phat.cgi?id=MP:0008209
Set type: phenotype
Association: gene-phenotype associations from phenotyping studies of knockout mice
Measurement: association by various assays depending on phenotype

Genes (54):
ARID3A CD79B PFDN1 SYK SOCS1 INPP5D EWSR1 XRCC6 BLNK JAK3 PIK3R1 CREBBP FLT3 TET2 TCF3 HTRA2 ABL1 ATP11C ASXL1 IKZF1 FZD9 VPREB1 ATM NBN KMT2E
IGHM MYB CYCS IL2RG HAX1 AFF1 TCF12 DKC1 MSI2 DCK CD79A BCL2 KAT6A SOX4 RNF8 FLT3LG PRKDC SPI1 TWSG1 CCND3 SERPINI2 RAG2 PIK3AP1 DCLRE1C RAD50
FNIP1 CXCL12 RELB SGPL1
